# rays fused

Organism: Caenorhabditis elegans
Source: WormBase phenotype annotations

Any of the finger-like sensory sensilla that project from the tail and embed in the male fan are joined to one another.

Genes whose perturbation gives this phenotype (34):
- C04A2.16 (ncRNA): (RNAi) WBPaper00029394
- C05D2.11 (ncRNA): (allele) WBPaper00002374
- ceh-48 (One cut domain family member): (allele) WBPaper00050231
- cogc-1 (Conserved oligomeric Golgi complex subunit 1): (allele) WBPaper00036735
- cye-1 (G1/S-specific cyclin-E): (allele) WBPaper00004382
- daf-4 (Cell surface receptor daf-4;Serine/threonine-protein kinase receptor;receptor protein serine/threonine kinase): (allele) WBPaper00002374
- efn-4 (Ephrin-4): (allele) WB:WBVar00000590
- egl-27 (Egg-laying defective protein 27;GATA-type domain-containing protein): (RNAi) WBPaper00029394
- F56A11.14 (ncRNA): (allele) WB:WBVar00000590
- lin-53 (putative histone-binding protein lin-53): (RNAi) WBPaper00029394
- mab-20 (Semaphorin-2A): (RNAi) WBPaper00029396
- mab-21 (Protein male abnormal 21): (RNAi) WBPaper00029394
- mab-23 (DM domain-containing protein mab-23): (allele) WBPaper00004071
- mab-31 (Male abnormal protein mab-31): (allele) WBPaper00036735; (RNAi) WBPaper00036735
- mab-5 (Homeobox protein mab-5): (allele) WB:WBVar00000584
- nhr-25 (Nuclear hormone receptor family member nhr-25): (RNAi) WBPaper00035069
- oac-48 (Acyl_transf_3 domain-containing protein): (allele) WBPaper00005188
- pop-1 (Protein pop-1): (RNAi) WBPaper00040190
- rax-5: (allele) WBPaper00027335
- rax-6: (allele) WBPaper00027335
- rba-1 (putative histone-binding protein rba-1): (RNAi) WBPaper00029394
- sin-3 (Paired amphipathic helix protein sin-3): (allele) WB:WBVar00250282; (RNAi) WBPaper00029394
- sma-2 (Dwarfin sma-2;MH2 domain-containing protein): (allele) WBPaper00001328; (allele) WBPaper00002374
- sma-3 (Dwarfin sma-3): (allele) WBPaper00001328; (allele) WBPaper00002374
- sma-4 (Dwarfin sma-4;MH2 domain-containing protein): (allele) WBPaper00002374
- sma-6 (Serine/threonine-protein kinase receptor sma-6): (allele) WBPaper00036735
- sma-9 (Transcription factor sma-9): (RNAi) WBPaper00036394
- sop-3 (Mediator complex subunit 1;Mediator of RNA polymerase II transcription subunit 1.1): (RNAi) WBPaper00004616
- T23G4.128: (allele) WBPaper00005188
- tbc-6 (Growth hormone-regulated TBC protein 6): (RNAi) WBPaper00029394
- tlp-1 (Zinc finger protein tlp-1): (allele) WBPaper00005188
- vab-3 (Paired box protein 6 homolog): (allele) WB:WBVar00000565
- zip-10 (Transcription factor zip-10): (RNAi) WBPaper00029226
- ztf-31 (C2H2-type domain-containing protein): (allele) WBPaper00050231

Identifier: WBPhenotype:0000297
Synonyms: ray fusion
Parent terms: is a cell fusion variant; is a male tail sensory ray development variant; is a male ray morphology variant
